Organism: Mus musculus
Source: miEAA, GO Annotations indirect mature

microRNAs (342):
mmu-let-7b-5p, mmu-let-7c-5p, mmu-let-7e-5p, mmu-miR-105, mmu-miR-106a-5p, mmu-miR-106b-5p, mmu-miR-10a-5p, mmu-miR-10b-5p, mmu-miR-1187, mmu-miR-1188-5p, mmu-miR-1192, mmu-miR-1195, mmu-miR-1197-3p, mmu-miR-1198-5p, mmu-miR-1199-5p, mmu-miR-122-5p, mmu-miR-124-3p, mmu-miR-124-5p, mmu-miR-125a-5p, mmu-miR-125b-1-3p, mmu-miR-125b-5p, mmu-miR-1264-3p, mmu-miR-1264-5p, mmu-miR-126a-3p, mmu-miR-126a-5p,
mmu-miR-127-3p, mmu-miR-128-3p, mmu-miR-129-1-3p, mmu-miR-129-2-3p, mmu-miR-129-5p, mmu-miR-1306-5p, mmu-miR-130a-3p, mmu-miR-130b-3p, mmu-miR-132-3p, mmu-miR-133a-3p, mmu-miR-133b-3p, mmu-miR-134-5p, mmu-miR-136-5p, mmu-miR-137-3p, mmu-miR-138-5p, mmu-miR-139-5p, mmu-miR-140-3p, mmu-miR-140-5p, mmu-miR-141-3p, mmu-miR-142a-3p, mmu-miR-143-5p, mmu-miR-144-3p, mmu-miR-145a-5p, mmu-miR-145b, mmu-miR-146a-3p,
mmu-miR-146a-5p, mmu-miR-146b-5p, mmu-miR-149-5p, mmu-miR-150-5p, mmu-miR-153-3p, mmu-miR-155-5p, mmu-miR-15a-5p, mmu-miR-16-5p, mmu-miR-17-3p, mmu-miR-17-5p, mmu-miR-181a-5p, mmu-miR-181b-5p, mmu-miR-181c-5p, mmu-miR-181d-5p, mmu-miR-185-5p, mmu-miR-186-5p, mmu-miR-188-3p, mmu-miR-1892, mmu-miR-1894-5p, mmu-miR-1896, mmu-miR-1897-5p, mmu-miR-18a-5p, mmu-miR-18b-5p, mmu-miR-1905, mmu-miR-190a-5p,
mmu-miR-1912-3p, mmu-miR-1927, mmu-miR-1929-5p, mmu-miR-1930-5p, mmu-miR-1933-3p, mmu-miR-1934-5p, mmu-miR-1941-5p, mmu-miR-1942, mmu-miR-1952, mmu-miR-1953, mmu-miR-1955-5p, mmu-miR-1958, mmu-miR-1960, mmu-miR-1967, mmu-miR-196a-5p, mmu-miR-196b-5p, mmu-miR-1971, mmu-miR-1981-5p, mmu-miR-199a-3p, mmu-miR-199a-5p, mmu-miR-19a-3p, mmu-miR-19b-3p, mmu-miR-1a-3p, mmu-miR-1b-3p, mmu-miR-1b-5p,
mmu-miR-200a-3p, mmu-miR-200b-3p, mmu-miR-200c-3p, mmu-miR-203-3p, mmu-miR-203-5p, mmu-miR-206-3p, mmu-miR-208a-3p, mmu-miR-20a-5p, mmu-miR-20b-5p, mmu-miR-210-3p, mmu-miR-212-3p, mmu-miR-216a-5p, mmu-miR-216b-5p, mmu-miR-218-5p, mmu-miR-2183, mmu-miR-219a-5p, mmu-miR-21a-5p, mmu-miR-22-3p, mmu-miR-222-3p, mmu-miR-223-3p, mmu-miR-23a-3p, mmu-miR-23b-3p, mmu-miR-23b-5p, mmu-miR-24-3p, mmu-miR-26a-5p,
mmu-miR-27a-3p, mmu-miR-27b-3p, mmu-miR-28a-5p, mmu-miR-290a-5p, mmu-miR-291a-3p, mmu-miR-291b-3p, mmu-miR-292a-5p, mmu-miR-294-3p, mmu-miR-295-3p, mmu-miR-297a-5p, mmu-miR-297b-3p, mmu-miR-297b-5p, mmu-miR-297c-5p, mmu-miR-298-5p, mmu-miR-29a-3p, mmu-miR-29b-1-5p, mmu-miR-29b-3p, mmu-miR-301a-3p, mmu-miR-301b-3p, mmu-miR-302a-3p, mmu-miR-302b-3p, mmu-miR-302c-3p, mmu-miR-302d-3p, mmu-miR-3057-3p, mmu-miR-3059-5p,
mmu-miR-3064-5p, mmu-miR-3065-5p, mmu-miR-3069-3p, mmu-miR-3071-5p, mmu-miR-3074-2-3p, mmu-miR-3074-5p, mmu-miR-3075-5p, mmu-miR-3082-5p, mmu-miR-3085-3p, mmu-miR-3086-3p, mmu-miR-3087-3p, mmu-miR-3089-5p, mmu-miR-3090-3p, mmu-miR-3095-3p, mmu-miR-30c-5p, mmu-miR-30e-5p, mmu-miR-3101-5p, mmu-miR-3102-5p, mmu-miR-3106-5p, mmu-miR-3108-5p, mmu-miR-3110-5p, mmu-miR-323-3p, mmu-miR-324-3p, mmu-miR-324-5p, mmu-miR-326-3p,
mmu-miR-327, mmu-miR-328-3p, mmu-miR-329-3p, mmu-miR-330-5p, mmu-miR-335-3p, mmu-miR-338-3p, mmu-miR-338-5p, mmu-miR-339-5p, mmu-miR-340-5p, mmu-miR-342-3p, mmu-miR-343, mmu-miR-344-3p, mmu-miR-344c-3p, mmu-miR-344d-3p, mmu-miR-344e-3p, mmu-miR-344g-3p, mmu-miR-345-5p, mmu-miR-346-5p, mmu-miR-3470a, mmu-miR-3470b, mmu-miR-3473c, mmu-miR-3473d, mmu-miR-34a-3p, mmu-miR-34a-5p, mmu-miR-34b-5p,
mmu-miR-34c-5p, mmu-miR-3572-3p, mmu-miR-362-3p, mmu-miR-362-5p, mmu-miR-363-3p, mmu-miR-363-5p, mmu-miR-370-3p, mmu-miR-374c-5p, mmu-miR-377-3p, mmu-miR-378a-3p, mmu-miR-378b, mmu-miR-380-3p, mmu-miR-381-3p, mmu-miR-384-3p, mmu-miR-3961, mmu-miR-3963, mmu-miR-3968, mmu-miR-410-3p, mmu-miR-425-5p, mmu-miR-429-3p, mmu-miR-431-5p, mmu-miR-434-3p, mmu-miR-448-3p, mmu-miR-450b-5p, mmu-miR-451a,
mmu-miR-452-5p, mmu-miR-465a-5p, mmu-miR-465b-5p, mmu-miR-465c-5p, mmu-miR-466a-3p, mmu-miR-466a-5p, mmu-miR-466b-3p, mmu-miR-466b-5p, mmu-miR-466c-3p, mmu-miR-466c-5p, mmu-miR-466d-3p, mmu-miR-466d-5p, mmu-miR-466e-3p, mmu-miR-466e-5p, mmu-miR-466f-3p, mmu-miR-466h-5p, mmu-miR-466i-3p, mmu-miR-466i-5p, mmu-miR-466j, mmu-miR-466k, mmu-miR-466l-3p, mmu-miR-466l-5p, mmu-miR-466m-3p, mmu-miR-466m-5p, mmu-miR-466n-3p,
mmu-miR-466n-5p, mmu-miR-466o-3p, mmu-miR-466o-5p, mmu-miR-466p-3p, mmu-miR-466p-5p, mmu-miR-466q, mmu-miR-467f, mmu-miR-467g, mmu-miR-494-3p, mmu-miR-495-3p, mmu-miR-497b, mmu-miR-499-5p, mmu-miR-500-3p, mmu-miR-501-3p, mmu-miR-501-5p, mmu-miR-503-5p, mmu-miR-504-5p, mmu-miR-505-3p, mmu-miR-5098, mmu-miR-5099, mmu-miR-5101, mmu-miR-5107-5p, mmu-miR-511-3p, mmu-miR-511-5p, mmu-miR-5113,
mmu-miR-5119, mmu-miR-5125, mmu-miR-5127, mmu-miR-5135, mmu-miR-532-5p, mmu-miR-539-3p, mmu-miR-539-5p, mmu-miR-541-5p, mmu-miR-543-3p, mmu-miR-546, mmu-miR-547-3p, mmu-miR-568, mmu-miR-582-3p, mmu-miR-590-3p, mmu-miR-615-5p, mmu-miR-654-3p, mmu-miR-665-3p, mmu-miR-667-3p, mmu-miR-668-3p, mmu-miR-669b-5p, mmu-miR-669c-3p, mmu-miR-669c-5p, mmu-miR-669e-3p, mmu-miR-669e-5p, mmu-miR-669f-3p,
mmu-miR-669h-3p, mmu-miR-669i, mmu-miR-669j, mmu-miR-669k-3p, mmu-miR-669m-3p, mmu-miR-669m-5p, mmu-miR-669n, mmu-miR-674-5p, mmu-miR-675-3p, mmu-miR-677-5p, mmu-miR-679-5p, mmu-miR-680, mmu-miR-686, mmu-miR-687, mmu-miR-690, mmu-miR-6908-3p, mmu-miR-691, mmu-miR-692, mmu-miR-694, mmu-miR-698-3p, mmu-miR-703, mmu-miR-706, mmu-miR-709, mmu-miR-717, mmu-miR-721,
mmu-miR-741-3p, mmu-miR-742-3p, mmu-miR-758-3p, mmu-miR-759, mmu-miR-760-3p, mmu-miR-760-5p, mmu-miR-7a-5p, mmu-miR-7b-5p, mmu-miR-804, mmu-miR-873a-5p, mmu-miR-875-5p, mmu-miR-876-5p, mmu-miR-878-5p, mmu-miR-9-5p, mmu-miR-92a-3p, mmu-miR-93-5p, mmu-miR-98-5p

microRNA set: in utero embryonic development (GO:0001701)
